# acid-thiol ligase activity

Organism: Macaca mulatta
Source: Gene Ontology annotations
Aspect: molecular function
Evidence codes: IBA biological aspect of ancestor; IEA electronic annotation

Catalysis of the joining of an acid and a thiol via a carbon-sulfur bond, with the concomitant hydrolysis of the diphosphate bond in ATP or a similar triphosphate.

Genes annotated directly (4):
- DIP2B (disco interacting protein 2 homolog B): enables, IBA
- DIP2C (disco interacting protein 2 homolog C): enables, IBA
- SUCLA2 (succinate-CoA ligase ADP-forming subunit beta): contributes to, IEA
- SUCLG1 (succinate-CoA ligase GDP/ADP-forming subunit alpha): contributes to, IEA

Further genes annotated to more specific terms (26):
SLC27A5 ACSBG2 ACSM5 ACSM3 SLC27A4 ACSL4 ACSS3 SLC27A1 ACSM4 ACSS2 ACSS1 ACSM1 AACS SLC27A3 ACSL3 SLC27A2 ACSBG1 ACSF2 LOC696244 ACSL6 SUCLG2 SLC27A6 DIP2A ACSL1 ACSL5
ACSF3

Identifier: GO:0016878
Parent terms: is a ligase activity, forming carbon-sulfur bonds
Child terms with annotated genes: fatty acid ligase activity (23); CoA-ligase activity (28)
